# glucuronoxylomannan

Organism: Homo sapiens
Source: Harmonizome dataset CTD Gene-Chemical Interactions
Set type: chemical
Association: gene-chemical associations by manual literature curation
Measurement: association by literature curation

A linear (1->3)-linked mannan polysaccharide derivative substituted at the 2-O-positions by single residues of either xylose or glucuronic acid. (Chemical Entities of Biological Interest Ontology, CHEBI_53457)

Genes (7):
CD80 CD86 CTLA4 IL10 IL12A IL12B IL12RB2

Link: http://ctdbase.org/detail.go?type=chem&acc=C027478
